Organism: Drosophila melanogaster
Source: Alliance of Genome Resources disease annotations
Evidence codes: IEA electronic annotation

Associated genes (1):
- RagA-B (Ras-related GTP binding A/B): implicated via orthology, IEA based on raga-1 (Cel)

Disease: ragopathy
A syndrome that has material basis in mutations in heterodimeric Ras-related small GTP-binding proteins (Rag-GTPases), which bind mTORC1 in an amino acid-dependent manner and serve as crucial regulators of its kinase activity towards various substrates.
Identifier: DOID:0061140
Parent terms: is a syndrome
